toxic encephalopathy
Drosophila melanogaster, Alliance of Genome Resources disease annotations

A nervous system disease that results from exposure to neurotoxicants and is characterized by an altered mental status, memory loss, and visual problems.

Identifier: DOID:3602
Synonyms: nervous system poisoning; neurotoxic disorder; neurotoxic disorders; Neurotoxicity Syndrome; neurotoxicity syndromes; Neurotoxin Disease
Parent terms: is a syndrome; is a nervous system disease; is a Poisoning
Child terms with annotated genes: Alcohol-Induced Disorders, Nervous System (32)
Evidence codes: IEA electronic annotation

Associated genes (40):
- 5-HT1A (5-hydroxytryptamine (serotonin) receptor 1A): implicated via orthology, IEA based on Htr1a (Rno)
- 5-HT1B (5-hydroxytryptamine (serotonin) receptor 1B): implicated via orthology, IEA based on Htr1a (Rno)
- amd (alpha methyl dopa-resistant): marker via orthology, IEA based on Ddc (Rno)
- bbg (big bang): marker via orthology, IEA based on Il16 (Rno)
- Bre1 (Bre1): marker via orthology, IEA based on RNF20 (Hsa)
- Ca-alpha1D (Ca[2+]-channel protein alpha[[1]] subunit D): implicated via orthology, IEA based on Cacna1d (Rno)
- Cat (Catalase): marker via orthology, IEA based on Cat (Rno)
- CatB (Catalase B): marker via orthology, IEA based on Cat (Rno)
- CG10226 (uncharacterized protein): implicated via orthology, IEA based on ABCB1 (Hsa)
- CtsB (Cathepsin B): implicated via orthology, IEA based on Ctsb (Rno)
- Cyp18a1 (Cytochrome P450 18a1): implicated via orthology, IEA based on CYP2D6 (Hsa)
- Ddc (Dopa decarboxylase): marker via orthology, IEA based on Ddc (Rno)
- Dif (Dorsal-related immunity factor): marker via orthology, IEA based on Rela (Rno)
- dl (dorsal): marker via orthology, IEA based on Rela (Rno)
- Dop2R (Dopamine 2-like receptor): marker via orthology, IEA based on Drd2 (Rno) | implicated via orthology, IEA based on DRD3 (Hsa), Drd2 (Rno)
- Eph (Eph receptor tyrosine kinase): marker via orthology, IEA based on Epha4 (Rno)
- fzo (fuzzy onions): marker via orthology, IEA based on Mfn2 (Rno)
- Gabat (gamma-aminobutyric acid transaminase): implicated via orthology, IEA based on Abat (Rno)
- Gprk2 (G protein-coupled receptor kinase 2): implicated via orthology, IEA based on Grk6 (Rno)
- Gs1 (Glutamine synthetase 1): implicated via orthology, IEA based on Glul (Rno)
- Gs2 (Glutamine synthetase 2): implicated via orthology, IEA based on Glul (Rno)
- gskt (gasket): implicated via orthology, IEA based on Gsk3b (Rno)
- InR (Insulin-like receptor): implicated via orthology, IEA based on IGF1R (Hsa)
- Jheh1 (Juvenile hormone epoxide hydrolase 1): implicated via orthology, IEA based on EPHX1 (Hsa)
- Jheh2 (Juvenile hormone epoxide hydrolase 2): implicated via orthology, IEA based on EPHX1 (Hsa)
- Jheh3 (Juvenile hormone epoxide hydrolase 3): implicated via orthology, IEA based on EPHX1 (Hsa)
- Marf (Mitochondrial assembly regulatory factor): marker via orthology, IEA based on Mfn2 (Rno)
- Mdr49 (Multi drug resistance 49): implicated via orthology, IEA based on ABCB1 (Hsa)
- Mdr50 (Multi drug resistance 50): implicated via orthology, IEA based on ABCB1 (Hsa)
- Mdr65 (Multi drug resistance 65): implicated via orthology, IEA based on ABCB1 (Hsa)
- mTor (mechanistic Target of rapamycin): implicated via orthology, IEA based on Mtor (Rno)
- nej (nejire): marker via orthology, IEA based on Ep300 (Rno)
- Pbgs (Porphobilinogen synthase): marker via orthology, IEA based on Alad (Rno)
- sgg (shaggy): implicated via orthology, IEA based on Gsk3b (Rno)
- Sod2 (Superoxide dismutase 2 (Mn)): implicated via orthology, IEA based on SOD2 (Hsa)
- spo (spook): implicated via orthology, IEA based on CYP1A2 (Hsa)
- spok (spookier): implicated via orthology, IEA based on CYP1A2 (Hsa)
- sr (stripe): marker via orthology, IEA based on Egr1 (Rno)
- tau (tau): implicated via orthology, IEA based on Mapt (Rno)
- Vmat (Vesicular monoamine transporter): marker via orthology, IEA based on Slc18a2 (Rno)

Further genes annotated to more specific terms (30):
- 5-HT2B (5-hydroxytryptamine (serotonin) receptor 2B)
- Ank (Ankyrin)
- aralar1 (aralar1)
- AstC-R2 (Allatostatin C receptor 2)
- Bhmt (Betaine-homocysteine S-methyltransferase)
- CG10621 (uncharacterized protein)
- CG43658 (uncharacterized protein)
- CG8916 (uncharacterized protein)
- Dh44-R1 (Diuretic hormone 44 receptor 1)
- Dh44-R2 (Diuretic hormone 44 receptor 2)
- Dmtn (Dementin)
- foxo (forkhead box, sub-group O)
- G9a (G9a)
- HDAC1 (Histone deacetylase 1)
- HDAC4 (Histone deacetylase 4)
- Indy (I'm not dead yet)
- Lcch3 (Ligand-gated chloride channel homolog 3)
- mth (methuselah)
- Nmdar2 (NMDA receptor 2)
- per (period)
- Prosbeta6 (Proteasome beta6 subunit)
- Pten (Phosphatase and tensin homolog)
- Rho1 (Rho1)
- Rpt4 (Regulatory particle triple-A ATPase 4)
- Rpt4R (Regulatory particle triple-A ATPase 4-related)
- S6kII (Ribosomal protein S6 kinase II)
- Sam-S (S-adenosylmethionine Synthetase)
- SerT (Serotonin transporter)
- sro (shroud)
- Ube3a (Ubiquitin protein ligase E3A)
